GO term: melanocyte adhesion
Species: Mus musculus
Database: Gene Ontology annotations
Description: The attachment of a melanocyte to another cell via adhesion molecules.
Identifier: GO:0097326
Parent terms: is a epithelial cell-cell adhesion
Aspect: biological process
Evidence codes: IDA direct assay

Genes annotated directly (1):
- Kit (Kit proto-oncogene receptor tyrosine kinase): involved in, IDA PMID:22637532
